Gene set: GOBP_ETHER_CATABOLIC_PROCESS
Species: Homo sapiens
Database: MSigDB 2026.2.Hs, GO biological process
Description: ether catabolic process
Exact source: GO:1901502

Members (5):
PAFAH1B1 PAFAH1B2 PAFAH1B3 PLA2G10 PLA2G7
